Set: positive regulation of camp metabolic process
Species: Homo sapiens
Database: Harmonizome dataset GO Biological Process Annotations 2015
Description: Any process that activates or increases the frequency, rate or extent of the chemical reactions and pathways involving the nucleotide cAMP (cyclic AMP, adenosine 3',5'-cyclophosphate). (Gene Ontology, GO_0030816)
Link: http://amigo.geneontology.org/amigo/term/GO:0030816
Set type: biological process

Genes (90):
ABCA1, ACR, ADCY7, ADCYAP1, ADCYAP1R1, ADM, ADORA2A, ADORA2B, ADORA3, ADRB1, ADRB2, ADRB3, AKAP12, AKAP5, AVP, AVPR2, CALCA, CALCR, CALCRL, CAP1, CAP2, CHRM1, CHRM2, CHRM3, CHRM4,
CHRM5, CRH, CRHR1, CXCL10, CXCL11, CXCL9, DRD1, DRD3, DRD4, DRD5, EDNRA, FSHR, GCG, GHRH, GHRHR, GIPR, GLP1R, GNAL, GPER1, GPR161, GPR21, GPR3, GPR52, GPR65, GSK3A,
HRH1, HRH2, HRH3, HRH4, HTR4, INSL3, LHCGR, MC1R, MC2R, MC3R, MC4R, MC5R, MRAP, MRAP2, NF1, NTRK1, NTRK2, P2RY11, PF4, PRKCA, PTGIR, PTH, PTHLH, RACK1, RAF1,
RAMP1, RAMP2, RAPGEF3, RLN2, RXFP2, TAAR1, TAAR2, TAAR5, TAAR6, TAAR8, TIMP2, TSHR, UCN, VIP, VIPR2
